# Depoestradiol

Organism: Homo sapiens
Source: DSigDB
Evidence: approved drug, PubChem bioassay activity

Targets (5):
- AR (androgen receptor): Ratio Potency (uM) 0.291673 uM; Ratio Potency (uM) 0.401477 uM; Ratio Potency (uM) 1.11001 uM; Potency 2.4337 uM
- CYP19A1 (cytochrome P450 family 19 subfamily A member 1): Potency 61.1306 uM
- DRD3 (dopamine receptor D3)
- ESR1 (estrogen receptor 1): Potency 0.0005 uM; Ratio Potency (uM) 0.000755501 uM; Potency 0.0012 uM; Ratio Potency (uM) 0.00128826 uM
- NR3C1 (nuclear receptor subfamily 3 group C member 1): Potency 8.4852 uM; Potency 10.6822 uM
